Relations of Homo sapiens HNRNPDL in curated interaction databases, through Pathway Commons

HNRNPDL interacts with ABCC2 (IntAct/BioGRID) [PMID 30021884]; ACAD9 (BioGRID) [PMID 32877691]; ACTA1 (BioGRID) [PMID 35831314]; ADAR (BioGRID) [PMID 32433965]; ADARB1 (BioGRID) [PMID 32433965]; ADCK1 (IntAct/BioGRID) [PMID 30021884]; AHCY (IntAct/BioGRID) [PMID 28877994, 35831314]; AHNAK (BioGRID) [PMID 26344197]; ANLN (BioGRID) [PMID 31586073]; APMAP (BioGRID) [PMID 26344197]; APOBEC3B (BioGRID) [PMID 34004371]; ARFGEF1 (BioGRID) [PMID 35831314]; ARHGAP1 (BioGRID) [PMID 35831314]; ARIH2 (BioGRID) [PMID 31253590]; ARL2 (BioGRID) [PMID 35844135]; ARMC1 (BioGRID) [PMID 26344197]; ATF1 (BioGRID) [PMID 26344197, 29884807, 35271311, 35831314]; ATG16L1 (BioGRID) [PMID 30196744]; ATIC (IntAct/BioGRID) [PMID 17353931]; ATP6V1B1 (BioGRID) [PMID 22939629]; AUH (BioGRID) [PMID 32877691]; AURKA (BioGRID) [PMID 32989298]; BAG1 (BioGRID) [PMID 34428256]; BAP1 (BioGRID) [PMID 35446349]; BARD1 (BioGRID) [PMID 22990118].
HNRNPDL interacts with BIRC3 (BioGRID) [PMID 30948266]; BMI1 (IntAct) [PMID 34316702]; BRCA1 (BioGRID) [PMID 26831064]; BRD4 (BioGRID) [PMID 31239290, 35987950]; BRD7 (BioGRID) [PMID 30940648]; BTRC (BioGRID) [PMID 36199071]; C1QBP (BioGRID) [PMID 32877691]; C8orf82 (BioGRID) [PMID 32877691]; CAND1 (IntAct/BioGRID) [PMID 21145461]; CAPZB (BioGRID) [PMID 35271311]; CBX3 (BioGRID) [PMID 34079125]; CCNF (BioGRID) [PMID 36114006]; CCT4 (BioGRID) [PMID 35831314]; CCT5 (BioGRID) [PMID 35831314]; CD274 (BioGRID) [PMID 32941674]; CDKN2AIP (IntAct/BioGRID) [PMID 26186194, 28514442, 33961781]; CELF1 (IntAct/BioGRID) [PMID 29395067, 31413325]; CEP135 (IntAct) [PMID 35709258]; CFTR (IntAct) [PMID 29924966, 36012204]; CHCHD1 (BioGRID) [PMID 32877691]; CHD3 (BioGRID) [PMID 28977666]; CHD4 (BioGRID) [PMID 28977666]; CHMP2A (IntAct/BioGRID) [PMID 30021884]; CHMP4C (BioGRID) [PMID 31586073]; CIT (BioGRID) [PMID 31586073].
HNRNPDL interacts with COLGALT1 (BioGRID) [PMID 35831314]; COPB2 (BioGRID) [PMID 35271311]; COPS5 (IntAct/BioGRID) [PMID 21145461]; COPS6 (IntAct/BioGRID) [PMID 21145461]; COX15 (IntAct/BioGRID) [PMID 29128334]; CPNE3 (BioGRID) [PMID 35831314]; CPOX (BioGRID) [PMID 35831314]; CPSF6 (BioGRID) [PMID 35271311]; CRY2 (BioGRID) [PMID 25756610]; CS (BioGRID) [PMID 32877691]; CSNK2A1 (IntAct/BioGRID) [PMID 22113938]; CTTN (IntAct) [PMID 28877994]; CUL1 (IntAct/BioGRID) [PMID 21145461]; CUL2 (IntAct/BioGRID) [PMID 21145461]; CUL3 (IntAct/BioGRID) [PMID 21145461, 35563538]; CUL4A (IntAct/BioGRID) [PMID 21145461]; CUL4B (IntAct/BioGRID) [PMID 21145461, 28225217]; CUL5 (IntAct/BioGRID) [PMID 21145461]; CUL7 (BioGRID) [PMID 24711643]; CYLD (BioGRID) [PMID 27591049]; DAZL (BioGRID) [PMID 29395067]; DCAF4 (BioGRID) [PMID 37689310]; DCUN1D1 (IntAct/BioGRID) [PMID 21145461]; DDA1 (BioGRID) [PMID 37689310]; DDRGK1 (BioGRID) [PMID 32807901].
HNRNPDL interacts with DDX1 (BioGRID) [PMID 35831314]; DDX17 (BioGRID) [PMID 35831314]; DDX21 (BioGRID) [PMID 35271311]; DDX28 (BioGRID) [PMID 32877691]; DDX3X (BioGRID) [PMID 22939629, 35831314]; DDX41 (IntAct) [PMID 25920683]; DDX5 (BioGRID) [PMID 35271311, 35831314]; DDX6 (BioGRID) [PMID 35271311]; DHX15 (BioGRID) [PMID 35831314]; DHX30 (BioGRID) [PMID 32877691]; DHX9 (BioGRID) [PMID 35271311]; DLD (BioGRID) [PMID 35831314]; DNM1L (IntAct/BioGRID) [PMID 29128334]; DPP4 (BioGRID) [PMID 34709727]; E2F1 (BIND) [PMID 12808131]; EED (BioGRID) [PMID 24457600]; EEF1A1 (BioGRID) [PMID 22939629]; EEF2 (BioGRID) [PMID 22939629]; EFTUD2 (BioGRID) [PMID 28515276]; EIF4B (BioGRID) [PMID 35831314]; EIF4E (BioGRID) [PMID 35831314]; EIF4H (BioGRID) [PMID 22939629]; ELAVL1 (BioGRID) [PMID 19322201, 29395067]; EP300 (BioGRID) [PMID 30110629]; ERAL1 (IntAct/BioGRID) [PMID 26186194, 28514442, 33961781].
HNRNPDL interacts with ERG (BioGRID) [PMID 21575865, 24591637]; ERICH3 (IntAct/BioGRID) [PMID 30021884]; ESR2 (BioGRID) [PMID 29509190]; EWSR1 (BioGRID) [PMID 24999758, 35831314]; EXD2 (BioGRID) [PMID 32877691]; EZH2 (BioGRID) [PMID 36517590]; FANCD2 (BioGRID) [PMID 31180492]; FASN (BioGRID) [PMID 35831314]; FASTKD3 (BioGRID) [PMID 32877691]; FBXO6 (BioGRID) [PMID 22268729]; FBXW11 (BioGRID) [PMID 25515538, 25900982]; FLNB (BioGRID) [PMID 35831314]; FN1 (IntAct/BioGRID) [PMID 19738201]; FUS (BioGRID) [PMID 26344197, 29884807, 35271311, 35831314]; FZR1 (BioGRID) [PMID 33306668]; GABARAP (IntAct) [PMID 20562859]; GABARAPL1 (IntAct) [PMID 20562859]; GABARAPL2 (IntAct) [PMID 20562859]; GARS1 (BioGRID) [PMID 35831314]; GART (BioGRID) [PMID 35831314]; GATA3 (IntAct/BioGRID) [PMID 34591612]; GCLC (BioGRID) [PMID 35831314]; GFM1 (BioGRID) [PMID 32877691]; GFRA1 (BioGRID) [PMID 35831314]; GGCX (IntAct/BioGRID) [PMID 30021884].
HNRNPDL interacts with GRB7 (BioGRID) [PMID 34718347]; GRSF1 (BioGRID) [PMID 32877691]; GSPT1 (BioGRID) [PMID 35271311]; H2AX (IntAct/BioGRID) [PMID 20000738]; H4C1 (BioGRID) [PMID 30804502]; H4C11 (BioGRID) [PMID 30804502]; H4C12 (BioGRID) [PMID 30804502]; H4C13 (BioGRID) [PMID 30804502]; H4C14 (BioGRID) [PMID 30804502]; H4C15 (BioGRID) [PMID 30804502]; H4C16 (BioGRID) [PMID 30804502]; H4C2 (BioGRID) [PMID 30804502]; H4C3 (BioGRID) [PMID 30804502]; H4C4 (BioGRID) [PMID 30804502]; H4C5 (BioGRID) [PMID 30804502]; H4C6 (BioGRID) [PMID 30804502]; H4C8 (BioGRID) [PMID 30804502]; H4C9 (BioGRID) [PMID 30804502]; HCFC1 (BioGRID) [PMID 35831314]; HEXIM1 (BioGRID) [PMID 29845934]; HGS (BioGRID) [PMID 19019082]; HMGA1 (IntAct/BioGRID) [PMID 18850631]; HNRNPA0 (BioGRID) [PMID 22939629]; HNRNPA1 (IntAct/BioGRID) [PMID 17643375, 22939629, 25324306, 26344197, 26496610, 34079125]; HNRNPA1L2 (IntAct/BioGRID) [PMID 30021884].
HNRNPDL interacts with HNRNPA2B1 (IntAct/BioGRID) [PMID 22939629, 26344197, 30021884, 35271311, 35831314]; HNRNPA3 (BioGRID) [PMID 22939629]; HNRNPAB (IntAct/BioGRID) [PMID 30021884, 35831314]; HNRNPC (BioGRID) [PMID 35271311, 35831314]; HNRNPD (IntAct/BioGRID) [PMID 22939629, 30021884, 35271311]; HNRNPF (BioGRID) [PMID 22939629, 35831314]; HNRNPH1 (BioGRID) [PMID 22939629, 26760575, 35271311, 35831314]; HNRNPH2 (BioGRID) [PMID 22939629]; HNRNPH3 (BioGRID) [PMID 22939629, 26344197]; HNRNPL (BioGRID) [PMID 22939629, 35271311]; HNRNPM (BioGRID) [PMID 22939629, 35831314]; HNRNPR (BioGRID) [PMID 22939629]; HNRNPU (IntAct/BioGRID) [PMID 26496610, 35271311, 35831314]; HNRNPUL1 (BioGRID) [PMID 22939629, 35831314]; HSD17B10 (IntAct/BioGRID) [PMID 29128334]; HSPA1A (BioGRID) [PMID 32687490]; HSPA1B (BioGRID) [PMID 32687490]; HSPA5 (IntAct/BioGRID) [PMID 24189400]; HSPA7 (BioGRID) [PMID 32687490]; HSPB1 (BioGRID) [PMID 35831314]; IFIT2 (IntAct/BioGRID) [PMID 21642987]; IFIT3 (IntAct/BioGRID) [PMID 21642987]; IGF2BP1 (BioGRID) [PMID 35271311]; IL7R (BioGRID) [PMID 23151878]; ILF2 (BioGRID) [PMID 35831314].
HNRNPDL interacts with ILF3 (BioGRID) [PMID 35271311, 35831314]; ITFG1 (BioGRID) [PMID 25437307]; ITGA4 (BioGRID) [PMID 22623428]; JUN (IntAct) [PMID 25609649]; KHDRBS1 (IntAct) [PMID 31413325]; KHDRBS2 (BioGRID) [PMID 17643375]; KIF14 (BioGRID) [PMID 31586073]; KIF20A (BioGRID) [PMID 31586073]; KIF23 (BioGRID) [PMID 31586073]; LARP1 (IntAct/BioGRID) [PMID 26186194, 28514442]; LARP7 (BioGRID) [PMID 29845934]; LCOR (IntAct/BioGRID) [PMID 30021884]; LIN28A (IntAct) [PMID 34816099]; LRP1 (BioGRID) [PMID 20205790]; LRPPRC (BioGRID) [PMID 32877691]; LSM14A (BioGRID) [PMID 22939629]; LZTFL1 (BioGRID) [PMID 33961781]; MAFB (BioGRID) [PMID 31822558]; MALSU1 (IntAct/BioGRID) [PMID 26186194, 28514442, 33961781]; MAP1LC3A (IntAct) [PMID 20562859]; MAP1LC3B (IntAct) [PMID 20562859]; MAP2K1 (IntAct/BioGRID) [PMID 31980649]; MAPT (IntAct) [PMID 26269332, 35063084]; MARK3 (IntAct/BioGRID) [PMID 25852190]; MATR3 (IntAct/BioGRID) [PMID 26496610].
HNRNPDL interacts with MAX (BIND) [PMID 12808131]; MCAT (BioGRID) [PMID 26186194, 33961781]; MDH2 (BioGRID) [PMID 32877691]; MEPCE (BioGRID) [PMID 29845934]; METTL14 (IntAct/BioGRID) [PMID 29507755]; METTL15 (BioGRID) [PMID 32877691]; METTL17 (BioGRID) [PMID 32877691]; MKRN2 (BioGRID) [PMID 26186194]; MRPL11 (BioGRID) [PMID 32877691]; MRPL14 (BioGRID) [PMID 26186194]; MRPL19 (IntAct/BioGRID) [PMID 26186194, 28514442]; MRPL32 (BioGRID) [PMID 26186194]; MRPL55 (BioGRID) [PMID 26186194]; MRPL58 (IntAct/BioGRID) [PMID 20186120, 26186194, 32877691]; MRPS12 (BioGRID) [PMID 32877691]; MRPS16 (BioGRID) [PMID 22939629]; MRPS26 (BioGRID) [PMID 32877691]; MRPS35 (IntAct/BioGRID) [PMID 28514442]; MRPS9 (BioGRID) [PMID 26186194]; MRRF (BioGRID) [PMID 32877691]; MTERF3 (BioGRID) [PMID 26186194, 32877691, 33961781]; MTG1 (BioGRID) [PMID 32877691]; MTG2 (BioGRID) [PMID 32877691]; MTIF2 (BioGRID) [PMID 32877691]; MTIF3 (BioGRID) [PMID 32877691].
HNRNPDL interacts with MTNAP1 (BioGRID) [PMID 32877691]; MTRES1 (BioGRID) [PMID 32877691]; MTRF1 (BioGRID) [PMID 32877691]; MTRFR (BioGRID) [PMID 32877691]; MYC (BioGRID) [PMID 29467282, 35013218, 36424410]; MYCN (BioGRID) [PMID 35013218]; NAA50 (BioGRID) [PMID 26344197]; NANOG (BioGRID) [PMID 26687479]; NAPA (IntAct) [PMID 28877994]; NAPG (IntAct) [PMID 28877994]; NCBP1 (IntAct) [PMID 32960270]; NDN (BioGRID) [PMID 32529326]; NEDD8 (IntAct/BioGRID) [PMID 21145461]; NEIL3 (BioGRID) [PMID 35031058]; NEK2 (BioGRID) [PMID 29863498]; NFX1 (BioGRID) [PMID 31059266]; NGRN (IntAct/BioGRID) [PMID 26186194, 28514442, 32877691, 33961781]; NMRAL1 (BioGRID) [PMID 31796584]; NONO (IntAct/BioGRID) [PMID 30021884]; NR2C2 (BioGRID) [PMID 30463901]; NR3C1 (BioGRID) [PMID 28611094]; NTRK1 (BioGRID) [PMID 25921289]; NUDC (BioGRID) [PMID 35831314]; NUDCD2 (BioGRID) [PMID 32665550]; NUP50 (BioGRID) [PMID 35831314].
HNRNPDL interacts with NUPR1 (BioGRID) [PMID 32780723]; OBSL1 (BioGRID) [PMID 24711643]; OGT (BioGRID) [PMID 32994395]; OPTN (BioGRID) [PMID 31723608]; PABPC1 (BioGRID) [PMID 29395067]; PABPC4 (IntAct/BioGRID) [PMID 26186194, 28514442]; PAICS (BioGRID) [PMID 35831314]; PAIP1 (IntAct/BioGRID) [PMID 26186194, 28514442, 33961781]; PARK7 (IntAct/BioGRID) [PMID 29128334]; PCNP (IntAct/BioGRID) [PMID 30021884]; PDHA1 (IntAct/BioGRID) [PMID 22939629, 29128334]; PDIA3 (BioGRID) [PMID 35831314]; PFKL (BioGRID) [PMID 35831314]; PHB1 (BioGRID) [PMID 27025967]; PHGDH (IntAct) [PMID 28877994]; PICALM (BioGRID) [PMID 22939629]; PLEKHA4 (BioGRID) [PMID 31091453]; PLEKHA7 (IntAct) [PMID 28877994]; PLOD2 (BioGRID) [PMID 35831314]; PMPCA (BioGRID) [PMID 32877691]; PMPCB (BioGRID) [PMID 32877691]; PNPO (BioGRID) [PMID 35831314]; POGLUT1 (BioGRID) [PMID 35831314]; PPP1R12A (BioGRID) [PMID 35831314]; PRC1 (BioGRID) [PMID 31586073].
HNRNPDL interacts with PRDM13 (IntAct/BioGRID) [PMID 30021884]; PREP (BioGRID) [PMID 35831314]; PRKCB (IntAct/BioGRID) [PMID 31980649]; PRKD1 (IntAct/BioGRID) [PMID 31980649]; PRKN (BioGRID) [PMID 24244333, 35256949]; PRMT1 (BioGRID) [PMID 34728620]; PRRC2C (BioGRID) [PMID 35831314]; PSPC1 (BioGRID) [PMID 35271311]; PTBP1 (BioGRID) [PMID 22939629]; PTPN11 (BioGRID) [PMID 35831314]; RALY (IntAct/BioGRID) [PMID 30021884, 35831314]; RAP1A (IntAct/BioGRID) [PMID 30021884]; RBM14 (BioGRID) [PMID 35271311]; RBM39 (BioGRID) [PMID 28302793, 35271311]; RBM42 (BioGRID) [PMID 35271311]; RBM45 (IntAct/BioGRID) [PMID 26979993]; RBMX (BioGRID) [PMID 35271311]; RBX1 (BioGRID) [PMID 30349055]; RC3H1 (BioGRID) [PMID 30209976]; RC3H2 (BioGRID) [PMID 30209976]; RECQL4 (BioGRID) [PMID 29229926]; RIOK1 (BioGRID) [PMID 21081503]; RMDN3 (BioGRID) [PMID 22939629]; RNF114 (BioGRID) [PMID 35831314]; RNF2 (BioGRID) [PMID 24457600].
HNRNPDL interacts with RNF32 (IntAct/BioGRID) [PMID 30021884]; RPA1 (BioGRID) [PMID 24332808]; RPA2 (BioGRID) [PMID 24332808]; RPA3 (BioGRID) [PMID 24332808]; RPL36 (BioGRID) [PMID 22939629]; RPN1 (IntAct) [PMID 28877994]; RPRD1B (IntAct) [PMID 28877994]; RPS24 (BioGRID) [PMID 34079125]; RPS7 (BioGRID) [PMID 22939629]; RPSA (IntAct) [PMID 28877994]; RPUSD4 (BioGRID) [PMID 32877691]; RRBP1 (IntAct/BioGRID) [PMID 28877994, 35831314]; RSPRY1 (IntAct) [PMID 28877994]; SAFB (IntAct) [PMID 28877994]; SDC4 (IntAct) [PMID 28877994]; SEC13 (IntAct) [PMID 28877994]; SEC23A (IntAct) [PMID 28877994]; SEC23B (IntAct) [PMID 28877994]; SEC24C (IntAct) [PMID 28877994]; SEH1L (IntAct) [PMID 28877994]; SEMA7A (IntAct) [PMID 28877994]; SEPHS1 (IntAct) [PMID 28877994]; SEPTIN2 (IntAct) [PMID 28877994]; SEPTIN7 (IntAct) [PMID 28877994]; SERPINH1 (IntAct/BioGRID) [PMID 28877994, 35831314].
HNRNPDL interacts with SET (IntAct) [PMID 28877994]; SETD1A (IntAct) [PMID 28877994]; SF1 (IntAct) [PMID 26420826, 28877994]; SF3A1 (BioGRID) [PMID 35271311]; SFPQ (IntAct) [PMID 28877994]; SGF29 (IntAct) [PMID 28877994]; SGTA (IntAct) [PMID 28877994]; SH3GL1 (IntAct) [PMID 28877994]; SH3KBP1 (IntAct) [PMID 28877994]; SHKBP1 (IntAct) [PMID 28877994]; SIPA1L3 (IntAct) [PMID 28877994]; SLBP (IntAct) [PMID 28877994]; SLFN11 (BioGRID) [PMID 33536335]; SLIRP (BioGRID) [PMID 32877691]; SMN1 (IntAct) [PMID 28877994]; SMN2 (IntAct) [PMID 28877994]; SMTN (IntAct) [PMID 28877994]; SNRNP40 (BioGRID) [PMID 37689310]; SNRNP70 (IntAct/BioGRID) [PMID 22939629, 28877994, 29802200]; SNRPA (BioGRID) [PMID 35271311]; SNRPB (BioGRID) [PMID 35271311]; SNRPC (IntAct/BioGRID) [PMID 32296183, 35271311]; SNRPF (BioGRID) [PMID 35271311]; SNW1 (IntAct) [PMID 28877994]; SNX9 (IntAct) [PMID 28877994].
HNRNPDL interacts with SORBS1 (IntAct) [PMID 28877994]; SORBS2 (IntAct) [PMID 28877994]; SORBS3 (IntAct/BioGRID) [PMID 30021884]; SPINT1 (IntAct) [PMID 28877994]; SPRTN (BioGRID) [PMID 23254330]; SPTAN1 (IntAct) [PMID 28877994]; SPTBN1 (IntAct) [PMID 28877994]; SQSTM1 (IntAct) [PMID 28877994]; SRC (IntAct) [PMID 28877994]; SRPK1 (BioGRID) [PMID 35831314]; SRRM2 (IntAct) [PMID 28877994]; SRRT (IntAct) [PMID 28877994]; SRSF1 (BioGRID) [PMID 22939629]; SRSF2 (BioGRID) [PMID 22939629]; SRSF3 (BioGRID) [PMID 22939629]; SRSF9 (BioGRID) [PMID 22939629]; SSB (BioGRID) [PMID 35271311]; SSBP1 (BioGRID) [PMID 32877691]; SSR1 (IntAct) [PMID 28877994]; SSRP1 (BioGRID) [PMID 35271311]; SSX9P (IntAct/BioGRID) [PMID 30021884]; STAU1 (BioGRID) [PMID 30948266, 36232890]; STIP1 (BioGRID) [PMID 26344197, 33239621, 35831314]; STOML2 (IntAct) [PMID 28877994]; STON2 (IntAct) [PMID 28877994].
HNRNPDL interacts with SUPV3L1 (IntAct/BioGRID) [PMID 26186194, 28514442, 33961781]; SYNCRIP (BioGRID) [PMID 35831314]; TACO1 (BioGRID) [PMID 32877691]; TAF1 (BIND) [PMID 12808131]; TAF15 (BioGRID) [PMID 35831314]; TARDBP (IntAct/BioGRID) [PMID 20020773, 32814053, 35831314]; TBRG4 (BioGRID) [PMID 32877691]; TIPARP (BioGRID) [PMID 35439318]; TLN1 (BioGRID) [PMID 35831314]; TNIP2 (BioGRID) [PMID 27609421]; TOP1 (BioGRID) [PMID 35271311]; TP53BP1 (IntAct/BioGRID) [PMID 29656893]; TRAF6 (IntAct) [PMID 17353931]; TRIM25 (IntAct) [PMID 22810585]; TRIM28 (BioGRID) [PMID 29955894]; TRIM31 (BioGRID) [PMID 34650049]; TRIM67 (BioGRID) [PMID 36215168]; TRUB2 (BioGRID) [PMID 32877691]; TSFM (BioGRID) [PMID 32877691]; TTN (IntAct/BioGRID) [PMID 30021884]; TUFM (BioGRID) [PMID 32877691]; TXN (BioGRID) [PMID 35831314]; TXNIP (BioGRID) [PMID 29378950]; U2AF2 (BioGRID) [PMID 22939629]; UBAP2L (BioGRID) [PMID 26344197].
HNRNPDL interacts with UBE2A (BioGRID) [PMID 28031328]; UBE2G2 (BioGRID) [PMID 26344197]; UBE2O (BioGRID) [PMID 36273042]; UBE2S (BioGRID) [PMID 22939629]; UFL1 (BioGRID) [PMID 32807901]; UNK (BioGRID) [PMID 25737280]; UPF1 (BioGRID) [PMID 35271311]; USE1 (IntAct) [PMID 19369418]; UTP20 (IntAct/BioGRID) [PMID 30021884]; VCAM1 (IntAct) [PMID 22623428]; VCL (BIND) [PMID 15163412]; VDAC1 (IntAct/BioGRID) [PMID 29128334]; VHL (BioGRID) [PMID 21942715]; WARS1 (BioGRID) [PMID 35831314]; WDR12 (BioGRID) [PMID 26344197]; WDR5 (BioGRID) [PMID 33022573]; WDR76 (BioGRID) [PMID 31353912]; WDR77 (BioGRID) [PMID 28977470]; WFS1 (IntAct) [PMID 32814053]; WIPF2 (BioGRID) [PMID 22939629]; YARS2 (IntAct/BioGRID) [PMID 26186194, 28514442, 33961781]; ZFP36L2 (BioGRID) [PMID 29449217]; ZFP69B (IntAct/BioGRID) [PMID 30021884]; ZNF330 (BioGRID) [PMID 34079125]; ZRANB1 (BioGRID) [PMID 35944360].
HNRNPDL is in a complex with DDX1 (CORUM) [PMID 15531877]; DDX17 (CORUM) [PMID 15531877]; DDX3X (CORUM) [PMID 15531877]; DDX5 (CORUM) [PMID 15531877]; DGCR8 (CORUM) [PMID 15531877]; DHX15 (CORUM) [PMID 15531877]; DROSHA (CORUM) [PMID 15531877]; EWSR1 (CORUM) [PMID 15531877]; FUS (CORUM) [PMID 15531877]; HNRNPH1 (CORUM) [PMID 15531877]; HNRNPM (CORUM) [PMID 15531877]; HNRNPU (CORUM) [PMID 15531877]; HNRNPUL1 (CORUM) [PMID 15531877]; ILF2 (CORUM) [PMID 15531877]; ILF3 (CORUM) [PMID 15531877]; RALY (CORUM) [PMID 15531877]; SRPK1 (CORUM) [PMID 15531877]; TAF15 (CORUM) [PMID 15531877]; TARDBP (CORUM) [PMID 15531877].